Organism: Mus musculus
Source: Mouse Genome Informatics, Mammalian Phenotype annotations of single-gene genotypes

Genes whose perturbation gives this phenotype (4):
- Dido1 (death inducer-obliterator 1): Dido1<tm1Cmar>/Dido1<tm1Cmar> PMID:16127461; Dido1<tm1Cmar>/Dido1<+> PMID:16127461
- Fnip1 (folliculin interacting protein 1): Fnip1<m1Btlr>/Fnip1<m1Btlr> PMID:27303042
- Irf1 (interferon regulatory factor 1): Irf1<tm1Cwe>/Irf1<tm1Cwe> PMID:7957048
- Tpx2 (TPX2, microtubule-associated): Tpx2<Gt(D028B03)Wrst>/Tpx2<+> PMID:22266221

Further genes annotated to more specific terms (53):
- Akap13 (A kinase anchor protein 13)
- Apc (APC, WNT signaling pathway regulator)
- Asah1 (N-acylsphingosine amidohydrolase 1)
- Atm (ataxia telangiectasia mutated)
- Bcl2l11 (BCL2 like 11)
- Blnk (B cell linker)
- Bmf (BCL2 modifying factor)
- Bsg (basigin)
- Btk (Bruton agammaglobulinemia tyrosine kinase)
- C9orf72 (C9orf72, member of C9orf72-SMCR8 complex)
- Cd34 (CD34 antigen)
- Crh (corticotropin releasing hormone)
- Dclre1c (DNA cross-link repair 1C)
- Esrra (estrogen related receptor, alpha)
- Fas (Fas cell surface death receptor)
- Flt3 (FMS-like tyrosine kinase 3)
- Fos (Fos proto-oncogene, AP-1 transcription factor subunit)
- Gata1 (GATA binding protein 1)
- Grk6 (G protein-coupled receptor kinase 6)
- Ikzf1 (IKAROS family zinc finger 1)
- Il2 (interleukin 2)
- Klf13 (Kruppel-like transcription factor 13)
- Lcn2 (lipocalin 2)
- Lep (leptin)
- Lepr (leptin receptor)
- Lig4 (ligase IV, DNA, ATP-dependent)
- Mfap2 (microfibrillar-associated protein 2)
- Mims2 (mitochondrial inner membrane scaffold 2)
- Mtor (mechanistic target of rapamycin kinase)
- Patz1 (POZ (BTB) and AT hook containing zinc finger 1)
- Paxx (non-homologous end joining factor)
- Pkn1 (protein kinase N1)
- Pole3 (polymerase (DNA directed), epsilon 3 (p17 subunit))
- Prkdc (protein kinase, DNA activated, catalytic polypeptide)
- Procr (protein C receptor, endothelial)
- Ptpn2 (protein tyrosine phosphatase, non-receptor type 2)
- Rftn1 (raftlin lipid raft linker 1)
- Rinl (Ras and Rab interactor-like)
- Rnf8 (ring finger protein 8)
- Sesn1 (sestrin 1)
- Stat5a (signal transducer and activator of transcription 5A)
- Stat5b (signal transducer and activator of transcription 5B)
- Tcra (T cell receptor alpha chain)
- Tet2 (tet methylcytosine dioxygenase 2)
- Themis (thymocyte selection associated)
- Trex1 (three prime repair exonuclease 1)
- Twsg1 (twisted gastrulation BMP signaling modulator 1)
- Usp21 (ubiquitin specific peptidase 21)
- Usp28 (ubiquitin specific peptidase 28)
- Was (Wiskott-Aldrich syndrome)
- Zc3h12c (zinc finger CCCH type containing 12C)
- Zeb1 (zinc finger E-box binding homeobox 1)
- Zfp36l2 (zinc finger protein 36, C3H type-like 2)

Phenotype: abnormal splenocyte morphology
any structural anomaly of a cell of the spleen
Identifier: MP:0009332
Synonyms: abnormal spleen cell morphology
Parent terms: is a abnormal spleen morphology
Child terms with annotated genes: abnormal splenocyte number (53)
